Relations of Homo sapiens ST13P4 in MSigDB transcription factor motif sets, through Pathway Commons

ST13P4 has its expression controlled by ELF2; GATA6; HAND1; HOXA9; MEIS1; NFE2L1; POU1F1; POU2F1; STAT5A.